Gene set: Salivary_gland (part 2 of 5)
Species: Homo sapiens
Database: Enrichr library Jensen TISSUES
Set type: genes or proteins expressed in a tissue or cell type
Resource: http://tissues.jensenlab.org/

Genes, continued:
IVNS1ABP, IRGQ, MYOG, SLC9A9, RMP64, SERGEF, SLC25A10, TM2D2, ZNG1B, ST8SIA2, KIF20A, C20orf202, SNX14, PPP6R3, TRIM52, AMER1, DEDD, KIAA0930, ATP5PB, FRG2B, BCL2, EEF1B2, PARD6B, AP3D1, CCDC90B,
GLIS1, FBXL9P, PCGF3, ZFP69, GPR156, DIPK2A, TYROBP, ATP5F1D, PQBP1, SOX11, FAM170B, EFCAB6, ABCC11, PIM1, FAM20C, PIDD1, MEA1, MCCC1, ZNF804A, TMEM225, LOC101059935, CNR2, BLOC1S2, SLC7A5, PRRC2A,
CST5, POU2F2, RTCB, BAK1, HMGB1, DTD1, TUB, TCTN2, ATP6V0A1, ABITRAM, MRPL16, ANO3, APLP1, ZNF410, MACROH2A1, GLRX3, GRB7, ZSWIM7, MIER1, SLC6A5, C1QTNF6, LAMB1, CTRC, IRAK4, TMEM119,
NAA38, TMEM256, SIGIRR, SH3KBP1, ECT2L, RYR1, RPP38-DT, LMNB1, ZNF516, H1-3, SRSF2, KHDC3L, GAS2L1, PARP12, APTX, PCNX3, KLF13, NDUFB6, TFB1M, BEX5, GRM5, MMS19, PLA2G2E, COL4A1, CPSF6,
AMELX, EDNRA, NTAQ1, ACOT12, MRPL52, CYB561, WDR26, MRPL47, FBXW11, STX10, VNN3P, PSMA1, TMEM72, GET4, C22orf46P, TRIP4, FOLR1, FHIP2B, NSMF, NAA20, SLCO6A1, BMPR2, XAB2, INPP5B, SLC39A8,
NUS1, CYLD, ARHGEF26, USP46, GTSF1L, VPS13D, LINC01558, B8ZZR3, ARPC5L, TMEM176B, LCLAT1, RANBP10, TRIM13, ESCO2, ZSCAN2, USP43, ANXA10, RBL2, SFSWAP, C19orf44, HDDC2, LST1, PREX1, SPEG, LSM10,
SPARC, LCOR, CRYGN, CHID1, TRAK1, TIMP1, KLC2, GPC2, BNIP3L, CCDC86, KLF4, RPS12, ZFAND3, CCDC158, IGFL3, DCP2, SAP30BP, NDUFB1, SLC25A42, TRIT1, CDYL2, PARD3, CD3E, DSCC1, PTPRJ,
SRP9, TANC1, GDF11, PPARG, C1QB, FASTKD3, PLXNA4, IFITM2, H3-5, TMEM33, COPS5, CD59, RET, MOCS1, HLA-DMA, TMEM203, EXTL1, JSRP1, FFAR4, RRAS, IFT56, H7C2C1, ADA2, RGPD4, STARD3,
PRKAA1, C1orf50, PAXIP1, CYP1B1, ANAPC1, TMEM61, DSG4, HMX3, TIGD2, IFT70B, ANKRD42, LARP1B, PPP1R35, MAP3K21, MTERF2, BSG, KCNIP4, RASAL2, FYRD1, MRPS31, CFAP95, CARMIL2, LRCH3, LGALS12, GYG2,
RAD51C, EIF1AY, ZNF211, ZNF441, PRICKLE2, RAB40C, TPR, SLC5A12, SPAG5, NMI, BBS9, TRPM7, PSEN1, PROS1, TCFL5, NOPCHAP1, SLC39A5, PSMB5, SKI, NME6, HS3ST2, PPP1CA, MFAP1, NPFFR1, RCC1L,
SIGMAR1, EFCAB11, CCSAP, PDZD8, PTDSS1, NKD1, UBA2, ADK, STC2, EDEM1, C1orf74, ZNF583, GLT8D2, PRICKLE3, PDGFB, POGK, ZGLP1, CSRP2, ZIC2, BTBD9, SPAST, EAF1, POU2AF1, NUP58, FAM163A,
ZNF630, PCNT, PRPSAP1, UNC13D, TERT, NCKAP1L, ITFG2, ATP4B, DNAAF10, MRPL39, CHST10, SRR, C19orf48P, TRAPPC9, NPEPPS, DOCK1, TMEM126A, PAM16, GPC3, SUDS3, TCHP, C11orf91, H1-5, RPS6KB1, MIF,
DENND2D, VDAC2, FBXL22, PDHA1, CFAP210, MRPL50, NUDT9, MARCHF1, RRAGD, TSPAN8, MYOF, TBC1D13, ALX1, ZNF521, SQSTM1, TMEM214, TALDO1, MROH2A, DEF8, SERTAD4, TMEM43, TMA16, SIDT2, MLLT1, SNRPA1,
ABHD12, RPS6KA4, TRIM5, BMP6, SPATS2, LIPE, PM20D2, MGLL, FMNL3, CZIB, BNIP1, OR1Q1, POFUT4, BRDT, PCIF1, RBP7, KLHL42, ATP5PD, IFT38, HEY2, USP47, TRAM2, PURB, ITPR2, STRIP2,
HEMK2, ZBBX, DNAH3, ARL4D, ZSWIM8, LRRC1, ZNF793, TIGAR, GPR34, WRN, RIN3, CKAP4, CHST15, SMNDC1, UFL1, TRPC7, ITGA11, CLYBL, NID2, SIRT1, OBSCN, SLC17A7, SLC2A10, PFDN6, CWC25,
CCDC32, PENK, FCMR, TRMT6, POLH, TBC1D3H, ATG4A, ABCB7, PLEKHH2, RPL8, PSMA7, DUSP5, TANK, CYP24A1, CCDC137, DENND3, PDAP1, ZNF558, FAF2, EMILIN2, KAT2B, H4C7, ANGPTL2, MCAT, COPRS,
SLC7A7, P2RY14, USP19, MIER2, USF2, LIMD1, ZNF384, NSG1, MTSS2, SP140, FBXO36, ARSB, TSPYL1, DRC7, HHLA2, CRY1, HNRNPLL, TNFRSF21, TDRD7, FOXO4, MTMR14, MPI, TCF21, COX4I2, ZNF284,
CFAP45, PCLO, BEND6, PDE11A, POLD4, MNAT1, COL16A1, Q9H3B6, SLC52A3, C6orf52, HPS3, UNC5B, PRPF4, PCSK6, CHCHD3, RHBDD3, MST1R, ILKAP, SLC5A5, KIAA0586, HSPA4L, PLAAT3, RNF19A, GJB2, GFUS,
PIPOX, DCBLD2, GPCPD1, CPPED1, NUBP2, NEDD4L, C6orf120, PTGER3, SHPRH, GTF2H2, COQ9, NT5DC4, PRICKLE4, ANOS1, B3GNT3, NIPAL1, SULT2A1, ACSS3, SSC4D, PHAF1, RBP1, NOTCH2, CAPN15, FCN1, PATL1,
GALE, SLC39A4, TRIM46, USP17L2, SEPSECS, CRHR2, VSNL1, GCLM, BTAF1, FBH1, CIAO2B, MBD3, SFRP1, IFITM5, HTR1D, FAAP24, GNG2, IGDCC3, B3GAT1, DDRGK1, VSIG4, TTLL7, PSMD10, RNF166, TRIM67,
FAM81A, PPM1H, TAF3, PTPN7, SLC6A15, DNAI7, C1orf94, IFT43, SSR1, GHR, IL22RA2, PABPC3, NUDT12, ERO1A, INTS15, GRB2, SLC8A1, CLIP1, UMPS, XAGE2, SKIL, SLC25A27, CFAP47, ZIM3, CEP350,
SCRG1, MRPL45, SAMD10, SLIT3, ZC3H12A, MUTYH, ANKRD18B, MAGEB4, RAI2, CCNO, CSF2RB, PTPRZ1, EGFLAM, ARHGAP21, RPL36, GPR176, CLDN4, FMO1, TSKS, SEZ6, CSN3, SLC25A33, PDLIM1, SNX18, STAMBPL1,
SGF29, R3HCC1, ARHGEF18, SCRT1, ALKBH5, LRRFIP1, EIF4E, BBS2, DOK2, PAFAH2, ZFX, TRIM51, NOP53, GGCT, KCNA1, PRRT3, CEACAM1, DHX15, OLR1, RPS27A, GNPDA2, RNASE9, XRCC6, ARHGEF6, NUTM2A,
LOC388813, SAMD1, TIPIN, G6PC1, ENOSF1, SLC39A10, CCN5, ITGB8, CAPSL, CDC5L, RMC1, FUNDC1, ADARB1, NCOR2, CAMSAP1, PAWR, LGI4, LPCAT2, GDF10, TMEM86B, OXA1L, GFRA2, UTS2B, EDRF1, WLS,
BCORL1, SLC40A1, RPL41, TMIGD1, MYH10, SACK1H, PPM1G, DIRAS1, SRPK2, TIMM44, KCTD3, LDB1, MYBPC2, ARL4A, MAMDC2, CAMK2N2, ZMYM4, ZBTB33, ZNF790, ZNF835, PPP1R3C, TPRX1, TLE5, NUMB, EPOR,
RPL4, GALNT12, RGS22, SLC22A9, DSEL, KANSL3, EFR3B, ADM, IFFO2, PCP2, NBEAL2, CNTNAP3B, DBT, CSTA, C8orf44, TMED3, RASL11A, ATP6V0B, NICOL1, POLRMT, PYURF, NGFR, SNAPIN, SFN, DAB2IP,
NUP35, TBX4, BMP3, RRP12, SYTL3, ADIPOQ, SHPK, MMP19, DOT1L, MXRA8, LAMP1, RANBP9, SMTNL1, FBLIM1, CSAD, DERL2, FNIP1, MYNN, YBX3, TECR, CAT, GARS1, EFEMP2, WDR45B, PTPRB,
SACK1B, ARID1A, VEGFC, CIMAP2, DDX1, CAAP1, METTL21A, PSME3, PALM, OAT, KIF26A, VAMP5, CCDC14, NEK4, SPRING1, ZNF182, TPM3, SUPT3H, LRPPRC, TMEM59L, FIS1, HDAC8, TSLIG3A, ALG1, ALAS2,
WSB2, BCL7C, NSFL1C, ST7L, ANKMY1, NCAPH2, ACOT11, FNDC4, FAM151B, PSMG4, SMR3B, FAM174C, ELSPBP1, MRPS33, OR10R2, IFNK, NUDT6, RPL34, PLPPR2, PPA2, SLAMF6, TUSC1, FNDC9, HTATSF1, ZSCAN4,
NCAPG, AKAP10, JAG2, ZBTB39, TTC27, PNO1, ZC2HC1A, CFAP276, TTC12, PSMD14, GRK3, MT2A, ZNF431, TAOK3, REPS1, ARHGAP24, ETAA1, CHCT1, PSME4, FOLH1, LOC728741, OTOGL, PADI1, TEX261, ATP5MK,
SIN3B, SHH, VBP1, A1CF, F11R, ALKBH7, IRF8, TAF4B, NPS, RIMS4, CFAP68, NPHP1, VSTM2A, AP5M1, DCUN1D5, HTR1B, RYR3, LMTK3, ERICH1, NRP1, UBXN4, DNALI1, KRT16, DPM2, BRD4,
PDGFA, AIRIM, CYBB, CYRIA, FAM167B, MUC15, NUP153, ZNF470, CTDSPL, WDPCP, HPGD, GLRX5, SYNJ2BP, ANAPC7, MORN4, CYP4Z1, B4GALT1, SPATA45, EIF2S2, ZNF792, RB1, FBF1, SNAPC4, RNF103, WDR62,
SOCS2, DNAJA3, GLB1L2, CALCOCO2, SNX29, GARIN5A, PGM1, SLC25A6, XKR4, MGP, MGA, MIDEAS, SLC25A34, DPYSL4, PIGG, GNL3L, VAMP3, HDAC2, ST3GAL2, FRYL, CAD, OTUD4, NFRKB, TMED1, ATXN2L,
SLC25A45, RSPH3, PPP1R3F, VPS13A, NUDCD2, SLC25A41, ATXN2, SLC50A1, CNGA2, EXOC2, SLC25A14, PLEKHA5, ST8SIA6, CCDC174, ZC3H10, CHMP2A, ZMYM5, PIF1, DTWD1, TAX1BP1, BIK, BTN3A2, NEK9, MSH3, PTRHD1,
UBE2N, SPRED2, INIP, GOLT1B, VWA1, TUBGCP4, FGF13, CACNB3, SUB1, C3orf38, ALKAL1, TNS3, YWHAG, RGS11, PRNP, ZNF541, ITPRIP, PMFBP1, PLXND1, TARDBP, LYPD5, AMN, LLGL2, MYO1B, ZNF585B,
MRRF, CPT1A, ICAM5, DDIAS, CALHM2, ATAD3B, LRRC57, FBXW2, ATP6V1B2, UNC93A, STING1, NDUFS1, ABI1, ELOB, GAS7, DEFA3, TBL3, RICTOR, EXOC1, AL583828, ENTPD3, BCL10, KLHL31, RXRA, KANK3,
ARK2N, TTLL11, SYT4, ZNF321P, SELENOF, RHOBTB2, ARFGAP3, FAM204A, ZNF785, FHOD1, SHROOM1, RAVER1, SBK2, SUV39H1, RND1, TOR4A, NBPF14, H2BC3, NCS1, PDLIM7, FAM13B, SOX7, COX7A2L, PRR30, CMPK1,
GGPS1, PEX1, HTATIP2, FAT2, HSPA6, LMAN1, COX14, MTX2, LAMTOR3, PTRH1, NAP1L1, ZNF70, ARL10, DIS3, IER2, GCHFR, TRPM6, ZNF429, PSEN2, MRPL23, PPP1R16A, CA14, ANKRD50, SLC33A2, ENG,
ZNF768, GAL, DNAAF5, MAZ, SLC30A7, GEMIN4, CNTFR, DNAL1, STK32A, MEGF6, LOC100131514, DAND5, ABHD17B, MAP1S, SCAMP4, PPP6R1, CDR2L, SLC9A5, PREP, EHD2, LRRC73, C2CD5, MED22, UBE2W, ABCB8,
SIRPB1, CDK5, TASL, RAE1, SERPINB1, MIS18A, ELK4, GABARAPL2, FAM20A, GMEB1, KDM4C, PJA2, TRMT10B, NOL9, RAPGEF4, MEX3C, FLAD1, PGF, MGAT5, VSIG10L, KRT24, CEP70, TNFSF14, SYF2, ZCWPW1,
HIPK1, PGLYRP2, BST2, TSPAN15, IDS, CNKSR2, PANX1, PSMD11, POMK, CSKMT, FCER1A, COL24A1, ZCCHC3, YES1, ZNF619, NTHL1, TRAPPC1, ALB, WDR36, PRRT4, WDR70, KRTAP23-1, SLC15A4, B7WPI5, NME1,
KDF1, LINC03122, ARMCX5, ARL1, LRP5L, PEX11A, HEATR4, BZW1, HMG20B, EIF1B, ENOPH1, PPIB, PLAG1, HSF1, ZNF717, SENP7, KIF7, CHD3, LRRC3, FGFR1OP2, MAP1LC3B, KBTBD8, TMPPE, SLIRP, NEURL4,
MRPS34, OTUD6A, CAMK2G, IGSF9B, VCP, TJP2, INPP1, FUZ, ARL11, RGPD6, ABCB10, TSNARE1, RNF20, SMAP1, IL20RA, CDK5RAP3, GPR82, PPM1F, HAS3, OARD1, KLHL24, GLB1L, NOTUM, SLC29A3, SVBP,
EMP2, UTP20, PDXP, FAM199X, MUM1, ECRG4, UQCR11, TTLL13, DAPL1, PHF20L1, DGAT2L6, UBR1, USP2, STX12, EIF2S3, SANBR, E7EPV4, CCND3, RGL3, ANKRD24, YY1AP1, SLC16A10, CNOT11, SLC25A1, PCM1,
USP11, COQ6, SPDYE2, S100PBP, STK11, TAF1, SS18L2, FCGR2A, CHIC2, HSPA1B, SUV39H2, SRSF3, COX6A1P2, RAD54L2, ZNF202, SUGP2, TBP, C17orf100, ITGAV, REPIN1, LNPK, SARS1, ZKSCAN2, SPIN4, FAM186B,
DIRC1, SLC38A7, TMEM121, DHFR, ANXA4, GNAI2, PDK4, SEMA3G, CXCL17, CD9, C19orf53, ITSN1, THOC5, PLXNB1, MED1, MAP3K5, VMA21, DTD2, ASB1, AHCYL1, HES2, FRAT2, ITIH3, IRAK1, ZBTB14,
LZIC, B5MC12, ZC3H18, CLEC18B, ACADVL, FAM149B1, CDAN1, IL5RA, THOC2, SIRT2, MORC2, UQCC4, NR2C1, EFCAB10, SYNE1, KIF1A, ODC1, METTL18, PGM5, PCSK2, TMEM79, TAFA2, GTF3C2, CCDC91, PPP2CA,
NUDT19, DCAF11, HLA-DMB, ZDHHC11B, ALG14, SHROOM4, RB1CC1, LRRC2, LHX5, DDOST, EPAS1, PSMD5, CLPX, LEF1, GRIP1, HBEGF, NCSTN, NAA30, LRIT2, TP73, GALNTL6, SLC8A2, SLC22A16, KLK9, ELAPOR2,
UBE2F, DOCK4, ANKS3, MAIP1, MALL, FANCC, TMEM67, SDHD, ORMDL2, LTC4S, F2R, TCF7L2, GGNBP2, SCG2, EPRS1, FAM221B, RARA, RRAD, LMF2, MAGED1, GNPTG, CDKAL1, PHF5A, TM4SF1, SECISBP2,
PICALM, IRF2BPL, JPT2, AAK1, KCNG4, DPYSL2, LYG2, TGM5, BCHE, ARHGAP18, MKRN3, HPS5, CREB3L3, LIN54, LSP1, DHX32, KIAA1755, SAC3D1, KLHL26, ACBD3, NOL11, EDC3, EMC6, COX4I1, EIF4G3,
FSTL4, PRAME, SIKE1, MFGE8, SH3BP5L, TRIM38, TCF4, GPATCH11, RABL6, PROKR2, C5orf63, KM-PA-2, ING3, EVC2, ACTR3C, TRIM7, MTERF4, HSP90B1, PLEKHH3, KCNK1, TBL1Y, SUSD6, POLA2, KPNA2, CLRN3,
APLF, CD34, AIFM3, EBAG9, TNS1, IL13, ASXL1, MRPL51, TGFBR3, BBS5, CACNA1G, LHX1, CHD1L, CXADR, POFUT3, RSPH1, ATP6V1D, PPP2R2D, TDP2, MEF2D, SNX15, DYNC1I2, DUSP3, TSPAN7, ZDHHC20,
SFR1, MRPL38, GFPT1, ABCB9, PRPF18, RCL1, YIPF5, USP38, ZRANB3, AL354898, CENPH, ZNF142, OBSCN-AS1, LOC100653515, ASH2L, CMIP, IFT25, PDXDC1, POGLUT2, CCDC77, ATP6V1G1, NBEA, HSD11B1L, RPL27A, PDCL3,
SEPHS2, AMBRA1, VAV2, MAP3K20, CDYL, CIZ1, MRTFB, CCDC150, UQCR10, ITPRID2, NMRK1, PNCK, ST3GAL4, ZNF20, MASP1, SKIDA1, ZFYVE9, TXLNA, DAD1, ANXA8, NEURL1B, NBR1, HERC4, KLHL29, ETFA,
IL4R, C5, TSPAN18, TMEM167A, USP17L18, PRDM15, HOXB3, AKIRIN1, ZNF862, SPANXN4, STAT5B, TAF5, CD79A, ZC2HC1B, OCLN, ATF7, PALM3, UBL7, ROR2, AK096379, DAPP1, NR1H4, ZNF223, TRIM8, TMEM63C,
TNFSF4, TNPO3, SPRY2, CX3CR1, OR51B5, PLD3, SAMD8, NRSN2, DMKN, HYAL2, AUH, MOB3B, CLTCL1, HAUS6, H2BC5, SMCO2, CCDC43, FOXK2, OSGEPL1, ATF1, TFAP2B, INAVA, KIF20B, EIF4G1, ARRDC1,
RACK1, KCNIP3, TOMM40L, TRDMT1, RNF213, LCA5L, IKBIP, EIF6, PLEKHH1, NOD2, LIG3, WNT3A, NUDT21, CLN5, FBXW5, CD6, THOC6, TXNRD3, SP4, BLTP2, SAFB2, PRAMEF8, EXOC3L2, WDR53, NUMBL,
CTSA, TMEM106A, AMZ1, MT-CO1, SNRNP70, OMG, SPACA1, TTYH2, ZNF678, GATC, PGBD1, RPSA2, ZBED4, LRRC75A, RTL6, DNTTIP1, EEIG2, MDM2, C1QTNF8, FGD1, AVL9, TSHZ2, FAM169BP, C21orf58, PIP5K1B,
XRCC4, CEACAM5, NKTR, PPP1R15B, IRF7, CRADD, LIPN, ZNRF1, VWA2, HEG1, GABRQ, ZCCHC9, BEND5, B1H0U8, RBM34, CARF, RAB13, SLC2A3, THAP12, GAS2L3, ABLIM3, DSN1, ZNF550, CC2D1B, CA7,
ELMOD3, AHCTF1, ITGAX, TRIM73, EIF3H, ZNRF4, ZDHHC4, F2Z353, CROCC, ACLY, NRBF2, SLC4A7, TLR2, CHEK2, PFKFB3, NUP62, ERRFI1, COG6, ATP5MC2, PRKAR2A, GADD45GIP1, LITAF, PI3, OR4N4, AGAP3,
RAPGEF5, SLFN12, TMEM60, FMO4, ARPC4, PSMA8, TBC1D28, SCGN, LOXHD1, SLC25A38, ZNF324, AFG2A, ZMYND8, OSGIN2, TTC7A, EXOSC9, UBTF, SDHA, RTN4R, TRIM64C, CEMIP2, CD99L2, S100A1, CDCA2, YRDC,
SEBOX, SAFB, GLB1, RFPL4A, PSMD12, OPTC, CAPRIN1, ABTB2, TBC1D9, SLC16A2, CACTIN, ARHGAP26, KCNJ8, TCF20, NOL4, SLC35E3, DERL3, ZMYND15, H2AC20, TTC28, EIF3J, GGTLC3, IPO11, PLB1, CYB5R5,
NCAM1, CDKL3, AK5, RASGRP2, C1orf167, PHF7, CCNB3, LINGO4, SMG7, CASP2, POLR3K, SLC25A25, SOCS7, SOX13, RASSF4, WARS1, MTCL2, TUBB4A, DCAF5, RPS26, NFKBID, ZNF24, RANGAP1, BTBD7, SLC4A11,
MOB4, ACKR4, TLCD4, ZYX, HGH1, MSC, RHEBL1, SHC2, PNMA8A, TRIR, OASL, ARHGEF7, SOBP, CCDC190, GORAB, ZNF254, GALNT13, DLX5, OGFOD3, TNFAIP6, NR2F6, DRD2, SF1, LGALS9C, CLMN,
PTPRN2, PPM1N, CCDC172, MAVS, ZFYVE27, FRA10AC1, GUK1, DTX3L, GGACT, CT45A1, VPS39, STAG3, SPARCL1, MARCKS, DDX27, TRIM25, C1QTNF2, ISOC1, EVC, AMY2A, LARP6, DNAJB11, SKA1, ARHGAP6, PPP2R1B,
SH2D3C, SNRPB, CEBPG, MRPL17, MPC1, SLC14A2, MLC1, TMEM255B, COL6A6, NAP1L2, PON3, H7BYR5, PI16, IL17RB, RNH1, USP6NL, APRT, EIF3E, GREM2, ANXA8L1, STYXL1, ODAM, SERP2, UBA6, KIF11,
GMPPA, HSPB2, EXOC8, TNFRSF11A, GPR157, TAB1, TRAPPC14, SYNGR1, ATP6V1H, EFCAB12, CCK, ZFYVE19, MAFG, SIK3, SCRIB, MB21D2, SNCA, BRS3, ESRRA, LUC7L2, BRAP, RPAP2, ZNF517, RUFY1, CNST,
KPNA6, FBXL5, TOP6BL, AMOT, CCDC85A, GGA1, OSTN, LMBR1, CKAP5, GADD45B, NASP, MUCL1, SPR, ATN1, MEN1, TNPO2, TMEM266, TMEM263, ANO10, Q8NH77, FAM21D, MRPL32, CSPP1, ENGASE, GPD2,
PAX8, NAB1, MAEA, RERGL, ZNF282, NTRK3, LILRB5, MTDH, NNAT, FBXO33, CASP6, ADGRE5, CMC1, CCDC106, CAPN12, SYP, CNKSR3, C12orf76, CEACAM7, SLC6A3, WBP11, REEP6, KLF14, KIF26B, CSNK2A1,
NLRP8, ZNF169, PRH2, IL17D, EEPD1, METTL25, SULT1C2, ROPN1B, ZNF140, RNF8, UACA, SATL1, RAB20, TOGARAM2, RPS28, AP1B1, FOSB, DNTTIP2, PSMB3, CIB2, MTIF3, ALS2, EP300, H2AC25, PRKCE,
AOAH, TMEM134, FASTKD1, MRPL2, EFCAB7, ZSCAN25, PNLIPRP3, BACH1, ATG14, GPR62, BLVRB, WSCD1, LARGE2, TOR2A, NT5E, CNOT2, POLR1C, TCTN1, SCNN1D, C3orf70, WDR17, MIA2, LRRC37A2, ZDHHC8, NPL,
VSIR, GGCX, ANXA3, CSGALNACT2, TOP2B, NDUFV3, GEM, SLC35B1, TMEM120B, HMGA1, SHB, SCAF11, UQCRQ, SCP2, ARL13A, TLCD2, FAM131A, FAM219A, CBFA2T3, KIAA0319L, RSAD1, DNAJC27, IRF4, NUSAP1, DVL2,
SMIM15, COL21A1, GALNT17, DCTPP1, TJP3, RIPK3, ECPAS, TBC1D16, NRBP2, CCL1, NXNL2, ATP7B, NLRP1, CFAP298, TMEM63B, FOSL2, ADCY4, ABRAXAS1, LPIN1, MBOAT1, ALG5, C15orf32, TUBB6, TXNL1, KATNAL2,
ZC3H14, PBRM1, KLRK1, TRAPPC4, BRME1, CPNE5, DNAJB8, CCDC70, COL28A1, MMP23B, DRC9, PKDCC, GOLGA1, CCDC28B, ARHGAP12, TGOLN2, AKAP5, STK25, TPD52L1, ANKRD40, B4GALT6, SLC24A2, MRPS27, PARS2, RGS1,
BOK, NPPC, FYCO1, MYORG, RNF185, CYP26B1, COASY, CDKL5, PDP1, TRIM11, LONRF1, DNAJC5, CLDN8, FST, VWA5B2, C16orf54, C11orf86, SEC16A, OTULINL, C5orf52, UBXN7, GARIN5B, GPR174, DSCR4, CCDC88C,
SH3PXD2B, ALDH1L2, CCNT1, CCR2, CPNE7, MLEC, TERB2, FAM86B1, YME1L1, GSK3A, LPP, TMEM234, GGTLC1, RYK, ITGA5, TTI2, PALD1, CRAT, APOL6, SLC22A1, PTTG1, TRAF3IP3, HDAC1, USP48, CTPS1,
APC2, MED24, NCAPD3, EPHA6, ZBTB8A, ARHGEF9, TMEM254, SH3YL1, AKIRIN2, OAZ1, CD83, P2RX1, ARF6, TIGD6, ALOX12, CCDC30, AKTIP, ONECUT2, LETM2, SYNPO2, HIF1AN, DNTT, VSIG1, CSNK1E, ARRDC1-AS1,
PSMA6, ACTR1B, SIAH2, RUSC1, DHX37, ELL, B4DH84, C1orf185, CPNE8, SLC35A1, SLC38A1, SMS, HINT3, TMEM127, ARHGEF3, SOWAHD, ZNF93, LIPH, RAB11FIP4, WDR43, AP2B1, CARD19, LMO3, ACIN1, PRKAG2,
TNN, KIF14, PNPLA2, USP45, HOXC8, ARGFX, SAMD7, FAM89B, SETD9, SLFN13, METTL24, HM13, AZIN1, CNRIP1, GRK5, MREG, AMH, ZNF827, PRSS57, NFATC2, ABCA3, PEG3, STK11IP, CHERP, RPS15,
CDK2, ADAM33, FN3K, HAGHL, SUCLG1, ADCYAP1R1, USH1G, MSN, NECTIN2, FAABTP, AKT2, WDR45, NME4, TMC5, CCDC122, LMNB2, DMAC1, PLCB4, CD68, CNOT9, DLEU1, SFMBT2, CYB561D1, ZPBP2, CITED2,
BMERB1, XRCC3, PLN, HTR1A, CYP2B6, E7EN36, NGDN, TNFAIP1, MBD4, FES, ARPC1A, F5, SLC4A1, ECE1, CNKSR1, TIMELESS, NOD1, SYT13, TMEM11, TBC1D12, RPL9, DEPDC1B, CCDC73, TRIM3, TAS1R1,
PDRG1, ZNF777, LCNL1, ARMH1, SRSF11, CLN3, SLC5A6, GINM1, FUCA1, CPLANE2, ADGRF2P, H2BC9, SLIT2, RTN4, APPL1, AKR1C4, TANGO2, PDE4DIP, H3BQZ7, WDFY1, DOK6, SNX9, ABRACL, ANAPC13, TOX3,
L2HGDH, ASTN2, CYP2J2, ECM2, HSD17B1, PPFIBP1, MORC3, FRMD4A, PI4KA, HNRNPU, ASIC3, ANKUB1, ETNK2, DISP3, PIN4, METTL9, EFNB1, VPS28, DBN1, LIMK2, ARL16, BRD2, KY, ELOA3BP, C12orf60,
MDN1, CXCL12, ACACB, HYAL4, WNK2, NKX2-8, EFNA2, CCND1, STS, SIVA1, ZFP36L2, TENM2, USPL1, TNRC6C, PRPF8, WDR6, TEKT2, TMEM123, SPATA9, MAN2C1, RNLS, PCOLCE2, AGBL3, NAV2, SF3B1,
RGS18, RPL22L1, SDK1, THBS2, LOC100128374, TSGA10, IDI2, REC8, E2F3, CELA3A, SYT1, TAFA5, EPHA8, NUCKS1, TP53RK, PTPRD, LRATD1, CACNA1H, APBA1, MED27, UNC50, POC1A, ZNF3, EPYC, INPP4A,
GLS, SCD, IFNB1, HECW1, CD38, MGMT, DMGDH, ASB8, NANS, JADE1, YP021, GDI1, AIRE, PABIR1, NLE1, COQ4, SFT2D1, WDR37, TBCD, TADA1, RSPH10B2, SPX, DYRK1A, CCDC15, CAMKK1,
SYVN1, ZDHHC23, LDB2, RAB35, ZFP90, USP17L13, TMEM74, ATP1B1, TSN, RIPOR1, SGSM1, AF131215, TPM1, LENG1, NAGK, FIG4, ZNF74, STAB2, SEC22C, FBXO24, C2CD4B, FAM120AOS, CHAF1A, PTPN20, PPP6C,
UBE2V2, GPATCH1, TSNAX, ANAPC2, CAPZA2, MIEF2, SRSF5, MOGAT1, PRRG3, ZNF391, PTAR1, ZNF346, KLHL40, TENT5B, IGFBP5, EMC8, RBM10, PRPF38B, NEU4, TSPAN31, BET1L, TAOK1, DELE1, METTL15, PLK4,
STKLD1, RNPC3, NAIF1, WFDC8, COL17A1, FTO, MID1, TESC, ARHGEF35, PDCL2, LRRK2, AP3S1, TRIM66, SLC26A9, LY6E, TICAM1, AFAP1L1, STRADB, SPTLC3, NLN, PIP4P2, KANK1, CXCL13, TMX4, HMBOX1,
ZBTB6, GBA2, CTRB2, GPRIN3, ISY1, OCIAD1, CIDEC, ZBTB38, CDIP1, ILRUN, AKAP7, GPATCH3, CDK10, TMEM52B, CLNS1A, KDR, ATAD2, SLC38A10, CHML, LEAP2, LEFTY2, SEPHS1, LARGE1, MCIDAS, C15orf62,
GALT, PLAT, KLHL2, EIF3CL, NCOA2, RXRB, OTUD7A, AASDHPPT, SPATA2L, RBM45, SMR3A, LRRC47, DAGLA, RASGEF1C, SEMA3E, NOP16, SEC24A, MRPS22, TLE1, UNC5C, TMEM196, UBXN6, PPCDC, MDFI, SLC15A2,
EFCC1, GPR88, RNF34, WWC1, MRPL36, TFAP2D, MATK, RPLP0, TM2D3, CFAP43, DNAJC13, ADGRG6, SENP2, SEC61A1, TAF7, FLRT2, FAM110B, DEFB118, DPP8, GLYCTK, TMEFF2, KIF5B, ANAPC4, DBI, HNRNPK,
ZNF484, ARL8A, TSPAN32, RAB28, PRDX1, GPR15, ABCA7, ENAH, LDHD, LRRC8B, LYG1, KCNA10, IL17RC, KIAA1549, PID1, ELP4, RANBP3, CHD6, PFDN1, HIP1R, RINT1, RCOR3, TMED8, CLEC4C, SALL2,
PTPRA, SCNN1A, NCK2, PTPRS, CRIPTO, ZNF445, LRRC18, PRR32, HNRNPA2B1, SPIDR, TEKT4, MBP, GID4, ZNF37A, EIF2S3B, BAALC, FOXD4L5, ZNF396, B4GALT4, STC1, ERVFRD-1, MT4, MGAT3, KPNA5, COL3A1,
FAM174B, PCDHGC4, ISOC2, TSEN34, MT-ND1, EPN1, HIVEP3, BARHL2, CEP85, TMEM108, LRRN4CL, FLT3, BCL6, AGPAT4, HOGA1, MAGEA11, ESRP2, PROKR1, WWC2, RING1, UBXN2B, CETN1, NBEAL1, TRIM41, ZNF584,
H2AC7, NCKIPSD, PLEKHG2, OPA1, COLEC12, BUB1, CLCA2, WDR5B, RMDN2, CHD5, TMEM92, ARMH4, DLG1, TK2, ZSCAN5C, ZNF32, ID1, ITGB1BP1, PKP2, VAMP2, CCNL2, EBF3, OSGEP, TNNT3, OR4K15,
VPS36, CCDC50, AVPR1B, KIF12, S100A4, LTAP1, ENOX2, KCNA5, PTBP1, CFTR, FCGR2B, GARNL3, TEFM, RNF113A, CNIH2, PEBP4, RNF167, PRRT2, SCN10A, PPL, PRSS50, YIPF7, CDK11A, ARHGAP30, TOLLIP,
SPOUT1, ITM2B, CENPS-CORT, HSD17B7, ZDBF2, H3-3B, DDX42, TBATA, RPS18, CUTA, ZNF454, JPH3, MPO, ATP6AP1, PTPN3, B3GNT7, MYLK4, ADAM17, TAFA3, ASMTL, FAM9B, CHPF2, RRBP1, GDPD5, PPP2R5D,
NEK1, GLMP, AVIL, E9PE83, RAB6A, MPP7, DDX43, UBQLN4, FGF1, VOPP1, CEP15, TOM1L1, ELF1, EDC4, ARHGAP9, FAM216B, DHRS9, TTC14, SLC30A3, GRAP, BECN1, SPTBN4, REG1A, DCK, CCR4,
OFCC1, PTPN1, TLR3, HOXC13, BHLHE41, SGO1, CEP164, SEMA4F, KYNU, AGO3, AKAP19, TRAPPC12, NDUFB11, CRH, MRPL21, ARRDC4, KCNJ4, LENEP, RPL12, NIFK, CHPT1, ZNF226, PITPNM2, LYZ, A2M,
TSPAN11, BFSP1, HRNR, HTRA2, CXCL9, TMSB15A, FLYWCH1, RPL6, TRAPPC13, PMPCA, HES3, SLC10A4, ZBTB35, HSP90AA1, EHBP1, JARID2, PRMT7, PDLIM3, PRR4, FIGNL1, ADAR, SARAF, NSUN3, NUTM2D, ATRX,
OTUD5, TTLL5, NFASC, TROAP, HMG20A, SNAI2, DDX55, SLC39A9, TOM1L2, NME3, CDH3, KLHL14, SPATA31E1, RNF40, SERPINE1, CPA3, ATP1A1, SMAD5, ZBTB5, EML4, ZNF598, STYX, SLC25A46, FTCD, QTGAL,
MSMO1, ATL2, H3-3A, JMJD1C, ABCA6, PPP4R3A, RABL3, SRBD1, NOP9, CPNE3, SOWAHA, PSD4, IGFBPL1, GDF15, PLEC, SLC25A15, EHD3, CEP170B, PPFIA3, CHST2, ADH1B, MCM6, LSM14B, IMPA1, SEC23A,
QTMAN, POM121, LHFPL1, ZNF155, ETV1, ADGRD1, CARD14, ICA1, LRRC3B, HEBP2, TSPAN9, PTPRQ, TRPA1, TMEM97, GREB1L, PRTFDC1, RNASEL, GPR183, ZBTB2, ATP6V0A2, ZNF786, RPRD1B, FBXW8, MFHAS1, C1orf162,
ZNF461, NPNT, BTBD1, SRPRB, LRRC9, PTGDS, SYT15, SREBF1, ELP6, STON2, HES1, HDIP1, IL17RE, NDUFA2, DNAJC25, DES, CD2, DPY30, LRP12, CHRM5, PFKL, GIPC1, PCDHAC2, FEM1B, MMP25,
ULK4, ZMYM2, HMCES, NLK, DOP1B, RPRM, NPTX2, ZNF592, AVEN, GOSR1, GABBR2, HES6, PRP4K, PLA2G2A, CLDN6, DTHD1, GTPBP3, GGH, TRAIP, RBM26, ARMC6, NLRP9, HSPA1A, SERPINA5, RSU1,
CTXN2, DGCR2, DPEP2, COX18, NLRC4, EIF3K, CADM3, CNBD1, FLVCR1, INPP5F, EIF2AK2, DEFA4, ADH5, HMCN2, NOBOX, ATP11AUN, SYNM, HDHD2, FAM120A, NUDT1, ASB15, UFM1, CHRNA4, JOSD1, ZNF444,
EDEM3, DENND1A, POLR2F, COPG1, CKMT2, CCNE1, SLC35F3, RPS6KA6, ZNF547, GLG1, FAM110A, WDR18, RPL7, B4DNW2, NAF1, DUOX2, GPR171, MT1E, MBD6, MATN2, CLEC2B, MDGA1, SDR9C7, TXNL4A, TMEM130,
ECHDC2, PISD, ADAM28, VPS8, NPRL2, CYBC1, NIF3L1, VPS26A, ARNT, CSF2RA, H1-10, EFS, CRYAB, THUMPD2, ENO3, TFE3, ZNF624, CTDSP2, ZNF696, RGPD1, THG1L, ZNF362, LTBP3, RBCK1, LMNTD1,
SORL1, LINC01600, SLC1A5, DKC1, LGALS4, DPH1, ZBED5, DIP2A, SEC14L5, TMC4, ARHGAP19, POTEF, NUP88, ZBTB25, BSDC1, ICAM3, RBP4, SPATC1L, KCNJ12, TMEM218, PRKRA, STMN4, CIMAP1A, DQX1, NUDT5,
TMX2, DYDC1, TPCN1, PTPRK, MED25, E7EP86, OSM, ZNF230, C19orf18, XIAP, SELENOH, VTCN1, THRAP3, NIPAL3, VPS26B, PDLIM5, ZNF280C, DMD, NANOS1, KIF17, KCNIP1, FAM27B, PRKCH, EBPL, RBM25,
MUC7, RGMB, BNIPL, ELOC, L3MBTL3, ATG2B, IL1RAPL1, CGB7, JMJD6, MPND, TUBA1B, H2BC1, NPB, KATNIP, MCAM, RAB29, CCDC88B, STAG1, KDM5D, RLIG1, RASL10B, RBMXL2, Q9P1D0, IL27RA, SF3B4,
HSPA12A, BAP1, NAV3, OXCT1, ZNF654, RMI2, GMFG, RPS7, APOLD1, GPR137B, SLC12A5, ZPR1, MSRA, SPATA33, ADAM10, H2AC6, SNX27, KIF2B, ZNF446, YAE1, HLA-C, SCARB2, CMC4, MAGEB18, SOX15,
CYP39A1, PRDM5, ZNRD2, CCDC140, MUC4, NALCN, VWCE, KLF16, SORBS2, SPAG7, IER5, MAP6, AMPD3, PLS1, PTPRG, SLC36A3, TMEM106C, RNASEH2A, THAP6, EDF1, CNGA1, GIGYF2, SLC30A2, COPS8, OXR1,
DEXI, ZC4H2, RGS2, TXNDC17, GADL1, ZFP1, CAV2, SEMA3D, PODXL2, SLC24A3, TTC39B, TMOD3, PAIP2B, SREK1, ZNF417, TMED2, TRMT2B, OR6B1, GBE1, FER, SLC35F4, ABCD3, TDRD9, CNOT3, GUCA2A,
CHD4, B3GNT8, DENND4C, PPM1M, NQO2, PTGS2, ADRA2C, PFKFB2, MRPS26, QRFP, TACC3, AGR3, NOXA1, PAM, RTTN, HK2, TOMM70, ZMYM1, PGBD3, ACP6, ZC3H13, LINC02872, FAM53C, LYPD1, ARID3A,
TMEM107, SCN4A, P2RY4, P2RX7, PGRMC2, CES4A, TANC2, ZNF740, LATS2, DZIP1, MTHFSD, FBXO30, CPA5, SET, CTNND1, FAM209A, ABCC2, HSD17B12, PERP, DDX3X, HIGD2A, MGAT4A, BRSK1, SARNP, KLF7,
ACKR1, GK5, KRT6A, PLSCR3, SNRPE, STXBP6, BBS4, ZNF195, SF3A2, SLC60A2, RAB11FIP3, UPRT, GABRG3, SLC71A3P, RPGR, NUDT16, ZNF780B, MAP3K7, HTR1F, PPP2R5E, TTC39A, HSD17B6, ZNF700, MED21, SWSAP1,
GABPB2, C19orf25, STK17B, VIM, SAMD4A, POLR1D, RP1-241P17, ATRAID, HACD4, SLC35A5, TNKS2, MCOLN3, CCDC12, IFI35, CDON, CAMK2N1, CTCF, KBTBD6, NAPA, LAT2, PPARA, PTPN22, SSPN, PLXNA2, NIPA2,
AZU1, PARP14, LINC01549, GCAT, Q6ZP70, PLSCR5, CIBAR1, GATD1, MICOS13, SLC4A4, UTY, MS4A8, LRRN3, PDZD11, CST3, TEC, UBE2E2, YJU2, PAX9, FZD2, DEPDC1, FAM13C, IL33, DCST1, PNPLA6,
RPH3AL, MFAP3, CREG1, GIMAP8, OTUB1, C1orf87, CNNM2, ADGRG4, PSMB6, LYSMD1, P2RY2, COG2, SIN3A, TNC, ALPL, PRRG1, UBE3C, MPZL3, CHD9, ACOT1, VRTN, LRPAP1, PEA15, SEL1L, RPL7A,
PRTN3, POLG, CTSD, ECI2, NFYB, TRMT44, PGBD2, IRX6, GALNT18, MPHOSPH9, PHF19, TAPBPL, E4F1, MARVELD3, MZT1, STAT3, POGLUT1, CEP68, ZDHHC19, CPNE6, TSLIG3C, RTF1, AGK, LRRC10, RCOR1,
USP36, AKAP11, UPF3A, GLUL, BEX1, TIFA, GGTLC2, TJAP1, PLAAT2, NOS2, FAM9A, SEPTIN11, SETD2, ARL2BP, NIPSNAP2, CCDC57, RHOB, BNIP2, SCN9A, PTGR1, PRELP, LOC100130015, MAGI2, ATXN7L3, HYPK
